microRNA set: HES5
Species: Homo sapiens
Database: miEAA, NPInter mature

microRNAs (5):
hsa-miR-1291, hsa-miR-376a-3p, hsa-miR-1283, hsa-miR-338-3p, hsa-miR-376b-3p
